Laminin B, subgroup
Homo sapiens, Harmonizome dataset InterPro Predicted Protein Domain Annotations

Link: https://www.ebi.ac.uk/interpro/entry/IPR018031
Set type: protein domain
Association: protein-protein domain associations by sequence similarity to domain signatures
Measurement: association by computational motif search

Genes (7):
HSPG2, LAMA1, LAMA2, LAMA3, LAMA5, LAMC1, LAMC2
